Organism: Homo sapiens
Source: miEAA, GO Annotations indirect mature

microRNAs (192):
hsa-miR-1-3p hsa-miR-101-3p hsa-miR-106b-5p hsa-miR-10a-5p hsa-miR-10b-5p hsa-miR-1207-5p hsa-miR-1237-3p hsa-miR-124-3p hsa-miR-1248 hsa-miR-125b-5p hsa-miR-1273h-5p hsa-miR-128-3p hsa-miR-1285-3p hsa-miR-130a-3p hsa-miR-130b-3p hsa-miR-145-5p hsa-miR-148a-3p hsa-miR-148b-3p hsa-miR-149-3p hsa-miR-152-3p hsa-miR-17-5p hsa-miR-1915-5p hsa-miR-193b-5p hsa-miR-19a-3p hsa-miR-19b-3p
hsa-miR-20a-5p hsa-miR-20b-5p hsa-miR-211-5p hsa-miR-216a-3p hsa-miR-221-3p hsa-miR-222-5p hsa-miR-224-3p hsa-miR-2276-3p hsa-miR-24-3p hsa-miR-25-3p hsa-miR-26b-5p hsa-miR-27a-3p hsa-miR-27a-5p hsa-miR-27b-3p hsa-miR-298 hsa-miR-301a-3p hsa-miR-301b-3p hsa-miR-3074-5p hsa-miR-30b-3p hsa-miR-30c-1-3p hsa-miR-30c-2-3p hsa-miR-3122 hsa-miR-3143 hsa-miR-3158-5p hsa-miR-3170
hsa-miR-3185 hsa-miR-3187-5p hsa-miR-3190-5p hsa-miR-32-5p hsa-miR-320a-3p hsa-miR-320b hsa-miR-320c hsa-miR-320d hsa-miR-335-5p hsa-miR-339-5p hsa-miR-33b-3p hsa-miR-342-3p hsa-miR-3606-5p hsa-miR-3613-3p hsa-miR-3613-5p hsa-miR-3614-3p hsa-miR-3619-3p hsa-miR-363-3p hsa-miR-3666 hsa-miR-367-3p hsa-miR-3681-3p hsa-miR-3689a-3p hsa-miR-3689b-3p hsa-miR-3689c hsa-miR-3714
hsa-miR-371a-3p hsa-miR-371a-5p hsa-miR-371b-3p hsa-miR-371b-5p hsa-miR-372-5p hsa-miR-373-5p hsa-miR-377-3p hsa-miR-3913-5p hsa-miR-3918 hsa-miR-3926 hsa-miR-4252 hsa-miR-4295 hsa-miR-4297 hsa-miR-4325 hsa-miR-4421 hsa-miR-4429 hsa-miR-4432 hsa-miR-4433a-3p hsa-miR-4436b-3p hsa-miR-4469 hsa-miR-4473 hsa-miR-4493 hsa-miR-450a-1-3p hsa-miR-4512 hsa-miR-4519
hsa-miR-451b hsa-miR-454-3p hsa-miR-455-3p hsa-miR-4632-5p hsa-miR-4635 hsa-miR-4671-3p hsa-miR-4683 hsa-miR-4684-5p hsa-miR-4691-5p hsa-miR-4696 hsa-miR-4708-3p hsa-miR-4722-3p hsa-miR-4724-3p hsa-miR-4728-5p hsa-miR-4731-5p hsa-miR-4761-5p hsa-miR-4763-3p hsa-miR-4767 hsa-miR-4768-3p hsa-miR-4772-3p hsa-miR-4786-5p hsa-miR-4793-3p hsa-miR-488-3p hsa-miR-508-5p hsa-miR-513a-5p
hsa-miR-515-3p hsa-miR-5189-5p hsa-miR-519d-3p hsa-miR-519e-3p hsa-miR-520f-5p hsa-miR-522-3p hsa-miR-543 hsa-miR-544a hsa-miR-548c-3p hsa-miR-548s hsa-miR-5581-5p hsa-miR-5693 hsa-miR-5699-3p hsa-miR-591 hsa-miR-593-3p hsa-miR-6073 hsa-miR-6089 hsa-miR-612 hsa-miR-6132 hsa-miR-616-5p hsa-miR-6499-3p hsa-miR-6502-3p hsa-miR-6512-3p hsa-miR-6512-5p hsa-miR-6513-5p
hsa-miR-6516-5p hsa-miR-660-3p hsa-miR-661 hsa-miR-6720-5p hsa-miR-6721-5p hsa-miR-6727-3p hsa-miR-6732-3p hsa-miR-6735-5p hsa-miR-6743-3p hsa-miR-6747-3p hsa-miR-6749-3p hsa-miR-6779-5p hsa-miR-6780a-5p hsa-miR-6785-5p hsa-miR-6788-5p hsa-miR-6792-3p hsa-miR-6799-5p hsa-miR-6807-5p hsa-miR-6818-3p hsa-miR-6836-5p hsa-miR-6849-3p hsa-miR-6855-5p hsa-miR-6860 hsa-miR-6868-3p hsa-miR-6879-5p
hsa-miR-6883-5p hsa-miR-6888-5p hsa-miR-6895-3p hsa-miR-7106-5p hsa-miR-7152-5p hsa-miR-7155-5p hsa-miR-766-3p hsa-miR-769-5p hsa-miR-7703 hsa-miR-7843-5p hsa-miR-8485 hsa-miR-887-5p hsa-miR-92a-3p hsa-miR-92b-3p hsa-miR-93-5p hsa-miR-939-3p hsa-miR-942-5p

microRNA set: positive regulation of establishment of endothelial barrier (GO:1903142)
